pulmonary eosinophilia
Caenorhabditis elegans, Alliance of Genome Resources disease annotations

A hypereosinophilic syndrome characterized by the accumulation of eosinophils in the lungs.

Identifier: DOID:9498
Synonyms: eosinophilic pneumonia; pulmonary eosinophilias; simple pulmonary eosinophilia; tropical eosinophilic pneumonia
Parent terms: is a lung disease; is a hypereosinophilic syndrome
Evidence codes: IEA electronic annotation

Associated genes (1):
- adm-2 (Disintegrin and metalloproteinase domain-containing protein adm-2): marker via orthology, IEA based on ADAM8 (Hsa)
